Organism: Homo sapiens
Source: Orphanet rare diseases and associated genes

Associated genes (1):
- OAS1 (2'-5'-oligoadenylate synthetase 1): disease-causing germline mutation(s), PMID:29455859 PMID:31953170

Disease: Infantile-onset pulmonary alveolar proteinosis-hypogammaglobulinemia
A rare genetic respiratory disease characterized by infantile onset of pulmonary alveolar proteinosis with hypogammaglobulinemia. Patients have normal respiratory function at birth, but subsequently develop recurrent, mainly viral, infections and progressive respiratory failure, often leading to death in infancy or early childhood. Additional reported features include leukocytosis and splenomegaly.
Identifier: ORPHA:572428
Parent terms: is a Primary interstitial lung disease specific to childhood due to pulmonary surfactant protein anomalies; is a Autoinflammatory syndrome with immune deficiency
